Organism: Homo sapiens
Source: Rat Genome Database disease ontology annotations
Evidence codes: ISO sequence orthology

Genes annotated directly (1):
- FOS (Fos proto-oncogene, AP-1 transcription factor subunit): treatment, ISO PMID:31368281

Disease: functional diarrhea
Identifier: DOID:11371
Synonyms: functional diarrhoea
Parent terms: is a diarrhea; is a colonic disease
